Organism: Homo sapiens
Source: Harmonizome dataset GO Cellular Component Annotations 2015
Set type: cellular component

Genes (29):
AIPL1, ARMS2, ARR3, CIB2, ENO2, GNAT1, GNAT2, GNAT3, GNB1, GNGT1, GUCA1A, GUCA1B, INHA, MAK, MYO3A, MYO3B, MYO7A, NOS1, PDC, PHLPP2, PPEF2, RDH11, RHO, RP1, SAG,
SHANK2, TULP1, USH1C, USH2A

Gene set: photoreceptor inner segment
The inner segment of a vertebrate photoreceptor containing mitochondria, ribosomes and membranes where opsin molecules are assembled and passed to be part of the outer segment discs. (Gene Ontology, GO_0001917)
Link: http://amigo.geneontology.org/amigo/term/GO:0001917
